Organism: Homo sapiens
Source: miEAA, NPInter mature

microRNAs (38):
- hsa-miR-570-3p
- hsa-miR-4735-5p
- hsa-miR-330-3p
- hsa-miR-939-5p
- hsa-miR-548g-3p
- hsa-miR-597-5p
- hsa-miR-30c-1-3p
- hsa-miR-7-2-3p
- hsa-miR-548e-3p
- hsa-miR-491-3p
- hsa-miR-548x-3p
- hsa-miR-378a-5p
- hsa-miR-18a-3p
- hsa-miR-548d-3p
- hsa-miR-143-3p
- hsa-miR-3150a-3p
- hsa-miR-224-3p
- hsa-miR-545-3p
- hsa-miR-522-3p
- hsa-miR-3175
- hsa-miR-2110
- hsa-miR-616-3p
- hsa-miR-302a-3p
- hsa-miR-30c-2-3p
- hsa-miR-630
- hsa-miR-3065-3p
- hsa-miR-23b-3p
- hsa-miR-151a-3p
- hsa-miR-873-5p
- hsa-miR-29b-1-5p
- hsa-miR-7-1-3p
- hsa-miR-592
- hsa-miR-1224-3p
- hsa-miR-548f-3p
- hsa-miR-6088
- hsa-miR-18b-5p
- hsa-miR-4770
- hsa-miR-548a-3p

microRNA set: CPSF7
